Organism: Homo sapiens
Source: Probes & Drugs

Targets (5):
- MAPT (microtubule associated protein tau): biochemical pActivity 5.5
- AMPC: biochemical pActivity 5.85
- KDM4E (lysine demethylase 4E): biochemical pActivity 4.4
- ALDH1A1 (aldehyde dehydrogenase 1 family member A1): biochemical pActivity 5.35
- HTT (huntingtin): biochemical pActivity 4.45

Compound: WAY-331257
